Phenotype: prion loss: absent
Species: Saccharomyces cerevisiae S288C
Database: Saccharomyces Genome Database phenotype annotations
Description: The conversion from the state of having prions to the state of being prion-free.

Genes whose perturbation gives this phenotype (2):
- SSE1 (adenyl-nucleotide exchange factor SSE1): reduction of function, classical genetics, same results with other alleles: P37L, G41D, G50D, C211Y, D236N, G342D, G343D, T365I, E370K, S440L,  PMID:23797105
- YDJ1 (type I HSP40 co-chaperone YDJ1): null, classical genetics, < 0.2% prion loss compared to 87% for wild-type PMID:28766406; reduction of function, classical genetics, 0.2% prion loss compared to 87% for wild-type PMID:28766406
